SH3 domain binding
Homo sapiens, miEAA, miRPathDB GO Molecular function mature

microRNAs (8):
- hsa-miR-200b-3p
- hsa-miR-200c-3p
- hsa-miR-3173-3p
- hsa-miR-425-5p
- hsa-miR-429
- hsa-miR-6731-3p
- hsa-miR-6732-5p
- hsa-miR-6891-5p
